Disease: autosomal recessive limb-girdle muscular dystrophy type 2K
Species: Xenopus tropicalis
Database: Alliance of Genome Resources disease annotations
Description: An autosomal recessive limb-girdle muscular dystrophy that has material basis in homozygous or compound heterozygous mutation in the gene encoding protein O-mannosyltransferase (POMT1).
Identifier: DOID:0110297
Synonyms: autosomal recessive limb-girdle muscular dystrophy 11; LGMD2K; LGMDR11; limb-girdle muscular dystrophy-dystroglycanopathy, type C1; limb-girdle muscular dystrophy-intellectual disability syndrome; limb-girdle muscular dystrophy, type 2K
Parent terms: is a autosomal recessive limb-girdle muscular dystrophy
Evidence codes: IEA electronic annotation

Associated genes (1):
- pomt1 (protein-O-mannosyltransferase 1): implicated via orthology, IEA based on POMT1 (Hsa)
